Organism: Homo sapiens
Source: Harmonizome dataset COSMIC Cell Line Gene CNV Profiles
Set type: cell line
Association: gene-cell line associations by copy number variation of gene across cell lines
Measurement: copy number variation by microarray

High copy number (3):
- HLA-DRB1 (major histocompatibility complex, class II, DR beta 1)
- HLA-DRB6 (major histocompatibility complex, class II, DR beta 6 (pseudogene))
- HLA-DRB5 (major histocompatibility complex, class II, DR beta 5)

Low copy number (32):
NIN, SAV1, MIR4473, MLLT3, MIR4474, MIR491, SNORA30, GSTT1, GSTTP2, LOC391322, FOCAD, HACD4, IFNB1, IFNW1, IFNA21, IFNA4, CFHR3, CFHR1, IFNA17, IFNA16, IFNA10, IFNA7, IFNA14, IFNA22P, IFNA5,
KLHL9, IFNA6, IFNA13, IFNA2, IFNA8, IFNA1, IFNE

Gene set: ACHN
